# FYN (FYN proto-oncogene, Src family tyrosine kinase)

Organism: Homo sapiens
Source: KEA3, GTEx.coexp library
Content: genes co-expressed with the kinase across GTEx samples

Co-expressed genes (300):
ABHD17A, ACBD7, ADAP1, ADCY8, ADCYAP1R1, ADD3, ADGRB1, ADGRB2, ADGRL3, ADORA1, AGAP1, AHCYL1, AIFM3, ALDOC, AMER2, AMZ1, APC2, AQP4, ARHGEF26-AS1, ARL6IP1, ARNT2, ASB3, ASIC1, ASPHD1, ASPNAT,
ASTN1, ATP1B2, B3GAT1, B4GALNT4, BAALC, BAALC-AS2, BCAN, BRINP1, C12orf76, C18orf32, C1QL1, C1QL2, CA11, CABLES1, CACNG4, CACNG7, CADM2, CADM4, CASKIN1, CDH20, CDH4, CDK17, CHST10, CLIP2, CNRIP1,
CORO2B, CPE, CPNE2, CPNE6, CRB1, CRB2, CSAG1, CSPG5, CST3, CTNNA2, CTNND2, CYRIA, DBX2, DCLK2, DDAH1, DEAF1, DENND5A, DIPK1C, DLL3, DOCK4, DPYSL2, DSCAM, DTNA, DTX1, EDNRB,
ELFN2, ELMO1, ENHO, ENKUR, ENOPH1, ETNPPL, FAIM2, FAM107A, FAM120C, FAM168A, FAM171A1, FAM171B, FAM181B, FAM219A, FBXO2, FEZ1, FGF1, FMN2, FMNL2, FOXG1, FSD1, FXYD7, GAB2, GABBR1, GABRA2,
GABRG1, GALC, GAREM2, GDF1, GDF11, GDI1, GLUD1, GMFB, GNA12, GNAO1, GNAQ, GNB1, GOLGA7, GPC5, GPM6A, GPM6B, GPR137B, GPR37L1, GPR85, GPRC5B, GRID1, GRIK4, GRM3, HAGHL, HEPACAM,
HHIPL1, HIPK2, HMX1, IGIP, IL17D, ITPK1, ITPKB, ITSN1, JAKMIP2, JPH3, KBTBD11, KCNAB2, KCNIP1, KCNJ10, KCNMB4, KIAA0319, KIAA0930, KIF1A, KIF5C, KLHL32, LGI1, LHFPL3, LHX2, LINC00092, LINC00499,
LINC00641, LINC01114, LINC02123, LIX1, LPAR1, LRP1B, LRRC3B, LRRC4B, LRRC4C, LRRTM2, LSAMP, LYPD1, MAGI2, MAP4K4, MAPK10, MAPK11, MAPK3, MATK, MDGA2, MED29, MEGF10, METRN, MGAT3, MIR9-1HG, MIR9-2HG,
MLC1, MMD, MMD2, MMP17, MRO, MT3, MTSS2, MTURN, NCAM2, NCAN, NDP, NDRG2, NIM1K, NKAIN4, NLGN3, NOVA2, NPAS3, NR2E1, NR2F1-AS1, NRG3, NTM, NTRK2, NTSR2, OBI1-AS1, OLFM2,
OLIG1, OLIG2, OMG, OPHN1, OSTM1-AS1, PALM, PANTR1, PCDH9, PCDHGC3, PCYT1B, PEA15, PHACTR3, PHYHIPL, PIP4K2A, PITPNC1, PLEKHB1, PLPPR1, PMP2, PON2, POU3F2, POU3F3, PPP1R16B, PPP1R9B, PPP2R2B, PPP2R2C,
PREX2, PRKCA, PSD2, PTPRA, PTPRZ1, QKI, QTMAN, RAB11FIP4, RANBP3L, RAP1GDS1, RAP2A, RASGEF1A, RASL10A, RFTN2, RGL1, RGS20, RMDN3, RNF182, ROM1, S1PR1, SCD5, SCG3, SEMA6B, SEPTIN3, SEPTIN4,
SEPTIN7, SERINC1, SFXN5, SHISA7, SIRPA, SLC18B1, SLC1A2, SLC1A3, SLC25A18, SLC35F1, SLC39A12, SLC6A1, SLITRK2, SMIM29, SMIM45, SMOX, SNN, SORCS2, SOX2, SOX8, SPRED1, SPTBN1, SRI, ST6GALNAC6, STMN3,
STON2, STOX1, SYT11, TAFA5, TBCB, THRA, TMEFF1, TMEM121, TMEM132A, TMEM132B, TMOD2, TNR, TP53BP2, TSC22D4, TSPAN7, TTYH1, TUBB2B, VAC14-AS1, VSTM2B, VXN, WASF3, WDFY3-AS2, WNT7A, ZEB2, ZFP90
